Organism: Sus scrofa
Source: Gene Ontology annotations
Aspect: biological process
Evidence codes: IBA biological aspect of ancestor; IEA electronic annotation

Genes annotated directly (1):
- ZNF365 (zinc finger protein 365): involved in, IBA; IEA

GO term: regulation of DNA strand resection involved in replication fork processing
Any process that modulates the frequency, rate or extent of DNA strand resection involved in replication fork processing.
Identifier: GO:0110026
Parent terms: is a regulation of DNA metabolic process
Regulates: regulates DNA strand resection involved in replication fork processing
